Organism: Mus musculus
Source: Mouse Genome Informatics, Mammalian Phenotype annotations of single-gene genotypes

Genes whose perturbation gives this phenotype (47):
- Atg16l1 (autophagy related 16 like 1): Atg16l1<tm1Aki>/Atg16l1<tm1Aki> PMID:18849965
- B3gnt2 (UDP-GlcNAc:betaGal beta-1,3-N-acetylglucosaminyltransferase 2): B3gnt2<Gt(OST237555)Lex>/B3gnt2<Gt(OST237555)Lex> PMID:17890318
- Blk (Blk proto-oncogene, Src family tyrosine kinase): Blk<m1Btlr>/Blk<m1Btlr>
- Bpifa1 (BPI fold containing family A, member 1): Bpifa1<m1Ingm>/Bpifa1<m1Ingm> PMID:23499554
- Casp12 (caspase 12): Casp12<tm1Dwni>/Casp12<tm1Dwni> PMID:16625199
- Cd300lf (CD300 molecule like family member F): Cd300lf<tm1Gne>/Cd300lf<tm1Gne> PMID:20038601
- Cd44 (CD44 antigen): Cd44<tm1Mak>/Cd44<tm1Mak> PMID:19901064
- Clec4n (C-type lectin domain family 4, member n): Clec4n<tm1.2Mgne>/Clec4n<tm1.2Mgne> PMID:24343653
- Ddx46 (DEAD box helicase 46): Ddx46<em1Caox>/Ddx46<+> PMID:28846086
- Dpp3 (dipeptidylpeptidase 3): Dpp3<tm1d(EUCOMM)Hmgu>/Dpp3<tm1d(EUCOMM)Hmgu> PMID:31295380
- Drd2 (dopamine receptor D2): Drd2<tm1Low>/Drd2<tm1Low> PMID:23242137
- Dusp1 (dual specificity phosphatase 1): Dusp1<tm1Brv>/Dusp1<tm1Brv> PMID:20483921
- Gfi1 (growth factor independent 1 transcription repressor): Gfi1<tm1Tmo>/Gfi1<tm1Tmo> PMID:11810106
- Gnai2 (G protein subunit alpha i2): Gnai2<tm1Lbi>/Gnai2<tm1Lbi> PMID:15219458
- Grn (granulin): Grn<tm1.1Far>/Grn<tm1.1Far> PMID:23041626
- Il17b (interleukin 17B): Il17b<Gt(371C12)Cmhd>/Il17b<Gt(371C12)Cmhd> PMID:25888259
- Il19 (interleukin 19): Il19<tm2Vlcg>/Il19<tm2Vlcg> PMID:25794104
- Map4k1 (mitogen-activated protein kinase kinase kinase kinase 1): Map4k1<tm1Ssaw>/Map4k1<tm1Ssaw> PMID:19414772
- Mapkapk2 (MAP kinase-activated protein kinase 2): Mapkapk2<tm1Mgl>/Mapkapk2<tm1Mgl> PMID:11971016
- Mbtps1 (membrane-bound transcription factor peptidase, site 1): Mbtps1<wrt>/Mbtps1<wrt> PMID:19202076
- Mefv (Mediterranean fever): Mefv<tm5.1(MEFV)Chae>/Mefv<tm5.1(MEFV)Chae> PMID:21600797; Mefv<tm1Bhk>/Mefv<tm1Bhk> PMID:23226472
- Mir146 (microRNA 146): Mir146<tm1.1Bal>/Mir146<tm1.1Bal> PMID:21555486; Mir146<tm2.1Bal>/Mir146<tm2.1Bal> PMID:21555486
- Mmp7 (matrix metallopeptidase 7): Mmp7<tm1Lmm>/Mmp7<tm1Lmm> PMID:17617617
- Muc2 (mucin 2): Muc2<wnn>/Muc2<wnn> PMID:18318598; Muc2<eey>/Muc2<eey> PMID:18318598
- Mus81 (MUS81 structure-specific endonuclease subunit): Mus81<tm1Esse>/Mus81<tm1Esse> PMID:25255451
- Nlrp3 (NLR family, pyrin domain containing 3): Nlrp3<tm1Wstr>/Nlrp3<+> PMID:19501001; Nlrp3<tm3.1Hhf>/Nlrp3<+> PMID:22558291
- Nlrx1 (NLR family member X1): Nlrx1<tm1Jpyt>/Nlrx1<tm1Jpyt> PMID:21703540
- Nod2 (nucleotide-binding oligomerization domain containing 2): Nod2<tm1Mka>/Nod2<tm1Mka> PMID:15692052
- Nucb2 (nucleobindin 2): Nucb2<tm1.2Vdix>/Nucb2<tm1.2Vdix> PMID:30067966
- Pcsk1 (proprotein convertase subtilisin/kexin type 1): Pcsk1<tm1Dfs>/Pcsk1<tm1Dfs> PMID:22396549
- Pi4ka (phosphatidylinositol 4-kinase alpha): Pi4ka<m1Btlr>/Pi4ka<m1Btlr>
- Pik3cg (phosphatidylinositol-4,5-bisphosphate 3-kinase catalytic subunit gamma): Pik3cg<tm2Ehi>/Pik3cg<tm2Ehi> PMID:17720808
- Pink1 (PTEN induced putative kinase 1): Pink1<tm1Hbu>/Pink1<tm1Hbu> PMID:21249202
- Ptgdr (prostaglandin D receptor): Ptgdr<tm1Sna>/Ptgdr<tm1Sna> PMID:28630327
- Serpinb1a (serine (or cysteine) peptidase inhibitor, clade B, member 1a): Serpinb1a<tm1.1Cben>/Serpinb1a<tm1.1Cben> PMID:17664292
- Slc37a2 (solute carrier family 37 (glycerol-3-phosphate transporter), member 2): Slc37a2<tm1Dgen>/Slc37a2<tm1Dgen> PMID:32428862
- Socs2 (suppressor of cytokine signaling 2): Socs2<tm1Wehi>/Socs2<tm1Wehi> PMID:22562833
- Spink7 (serine peptidase inhibitor, Kazal type 7 (putative)): Spink7<em1Cya>/Spink7<em1Cya> PMID:33722746
- Sstr4 (somatostatin receptor 4): Sstr4<tm1Szo>/Sstr4<tm1Szo> PMID:19622729
- Tax1bp1 (Tax1 (human T cell leukemia virus type I) binding protein 1): Tax1bp1<tm1Ktj>/Tax1bp1<tm1Ktj> PMID:18239685
- Tlr5 (toll-like receptor 5): Tlr5<tm1Aki>/Tlr5<tm1Aki> PMID:25172014
- Tnfaip8 (tumor necrosis factor, alpha-induced protein 8): Tnfaip8<Gt(IST13629C1)Tigm>/Tnfaip8<Gt(IST13629C1)Tigm> PMID:25948814
- Tnfaip8l2 (tumor necrosis factor, alpha-induced protein 8-like 2): Tnfaip8l2<tm1Yhcn>/Tnfaip8l2<tm1Yhcn> PMID:18455983
- Usp13 (ubiquitin specific peptidase 13 (isopeptidase T-3)): Usp13<em1Nmw>/Usp13<em1Nmw> PMID:31204278
- Vsig4 (V-set and immunoglobulin domain containing 4): Vsig4<tm1Gne>/Vsig4<tm1Gne> PMID:30662948
- Yod1 (YOD1 deubiquitinase): Yod1<em1Smoc>/Yod1<em1Smoc> PMID:38789414
- Zc3h12a (zinc finger CCCH type containing 12A): Zc3h12a<tm1Fum>/Zc3h12a<tm1Fum> PMID:21115689

Phenotype: increased interleukin-1 beta secretion
increase in the production or release of an interleukin-1 subtype that is synthesized as an inactive membrane-bound pro-protein on monocytes, macrophages and other cells; proteolytic processing of the precursor form by caspase 1 results in release of the active form of interleukin-1beta from the membrane
Identifier: MP:0008657
Synonyms: increased catabloin secretion; increased IL-1 beta secretion; increased IL-1b secretion; increased Il1b secretion
Parent terms: is a abnormal interleukin-1 beta secretion
